Organism: Homo sapiens
Source: Harmonizome dataset HPO Gene-Disease Associations
Set type: phenotype
Association: gene-phenotype associations by mapping disease genes to disease phenotypes
Measurement: association by data aggregation

Genes (56):
- ACTG2 (actin gamma 2, smooth muscle)
- AMER1 (APC membrane recruitment protein 1)
- B4GALT7 (beta-1,4-galactosyltransferase 7)
- BCR (BCR activator of RhoGEF and GTPase)
- BMP1 (bone morphogenetic protein 1)
- BMP15 (bone morphogenetic protein 15)
- CBS (cystathionine beta-synthase)
- CHRNG (cholinergic receptor nicotinic gamma subunit)
- CHST14 (carbohydrate sulfotransferase 14)
- CNTN1 (contactin 1)
- COL11A1 (collagen type XI alpha 1 chain)
- COL2A1 (collagen type II alpha 1 chain)
- CRKL (CRK like proto-oncogene, adaptor protein)
- CTSC (cathepsin C)
- CYP26B1 (cytochrome P450 family 26 subfamily B member 1)
- DSE (dermatan sulfate epimerase)
- EFEMP2 (EGF-like fibulin extracellular matrix protein 2)
- FBLN5 (fibulin 5)
- FBN1 (fibrillin 1)
- FBN2 (fibrillin 2)
- FGFR2 (fibroblast growth factor receptor 2)
- FLNA (filamin A)
- FLNB (filamin B)
- FSHR (follicle stimulating hormone receptor)
- HSD17B10 (hydroxysteroid 17-beta dehydrogenase 10)
- KANSL1 (KAT8 regulatory NSL complex subunit 1)
- LETM1 (leucine zipper and EF-hand containing transmembrane protein 1)
- MAPK1 (mitogen-activated protein kinase 1)
- MED12 (mediator complex subunit 12)
- MPST (mercaptopyruvate sulfurtransferase)
- MTM1 (myotubularin 1)
- NELFA (negative elongation factor complex member A)
- NPR2 (natriuretic peptide receptor 2)
- NR5A1 (nuclear receptor subfamily 5 group A member 1)
- NSD2 (nuclear receptor binding SET domain protein 2)
- PEPD (peptidase D)
- PIEZO2 (piezo type mechanosensitive ion channel component 2)
- PLOD1 (procollagen-lysine,2-oxoglutarate 5-dioxygenase 1)
- POR (cytochrome p450 oxidoreductase)
- PSMB8 (proteasome 20S subunit beta 8)
- PSMC3IP (PSMC3 interacting protein)
- PTCH1 (patched 1)
- SATB2 (SATB homeobox 2)
- SCARF2 (scavenger receptor class F member 2)
- SKI (SKI proto-oncogene)
- SLC2A10 (solute carrier family 2 member 10)
- SMAD3 (SMAD family member 3)
- TBX2 (T-box transcription factor 2)
- TBX4 (T-box transcription factor 4)
- TGFB2 (transforming growth factor beta 2)
- TGFBR1 (transforming growth factor beta receptor 1)
- TGFBR2 (transforming growth factor beta receptor 2)
- UBE3B (ubiquitin protein ligase E3B)
- UPF3B (UPF3B regulator of nonsense mediated mRNA decay)
- VPS13B (vacuolar protein sorting 13 homolog B)
- ZDHHC9 (zDHHC palmitoyltransferase 9)

Set: arachnodactyly
Abnormally long and slender fingers (spider fingers). (Human Phenotype Ontology, HP_0001166)
Link: http://compbio.charite.de/hpoweb/showterm?id=HP:0001166
